Organism: Homo sapiens
Source: DSigDB
Evidence: PubChem bioassay activity

Targets (40):
- AHR (aryl hydrocarbon receptor): Potency 0.9439 uM; AhR Potency (uM) 5.10819 uM; AhR Potency (uM) 29.4244 uM; Potency 44.6684 uM
- ALDH1A1 (aldehyde dehydrogenase 1 family member A1): Potency 25.1189 uM
- APLNR (apelin receptor)
- AR (androgen receptor): AR Potency (uM) 21.6458 uM
- BAZ2B (bromodomain adjacent to zinc finger domain 2B): Potency 39.8107 uM
- CASP1 (caspase 1)
- CCR6 (C-C motif chemokine receptor 6)
- CXCR6 (C-X-C motif chemokine receptor 6)
- CYP19A1 (cytochrome P450 family 19 subfamily A member 1): Potency 27.2505 uM
- CYP1A2 (cytochrome P450 family 1 subfamily A member 2)
- DRD3 (dopamine receptor D3)
- EHMT2 (euchromatic histone lysine methyltransferase 2): Potency 3.9811 uM; Potency 35.4813 uM
- ESR1 (estrogen receptor 1): Potency 23.7101 uM; ER Potency (uM) 28.7255 uM
- HCRTR1 (hypocretin receptor 1)
- HSP90AA1 (heat shock protein 90 alpha family class A member 1): AC50_uM 1.158 uM
- HSPB1 (heat shock protein family B (small) member 1): Ratio Potency (uM) 0.690651 uM
- HTT (huntingtin): Potency 10.0 uM
- MAPK1 (mitogen-activated protein kinase 1): Potency 12.5893 uM
- MDM2 (MDM2 proto-oncogene)
- MDM4 (MDM4 regulator of p53)
- NFE2L2 (NFE2 like bZIP transcription factor 2): Potency 5.9557 uM; Ratio Potency (uM) 9.66884 uM; Potency 26.6032 uM
- NLRP1 (NLR family pyrin domain containing 1)
- NLRP3 (NLR family pyrin domain containing 3)
- NOD1 (nucleotide binding oligomerization domain containing 1)
- NOD2 (nucleotide binding oligomerization domain containing 2)
- NR1H4 (nuclear receptor subfamily 1 group H member 4): Potency 39.8107 uM
- NR3C1 (nuclear receptor subfamily 3 group C member 1): Potency 28.1838 uM
- OPRK1 (opioid receptor kappa 1): IC50 5.79 uM
- PAX8 (paired box 8)
- PLA2G7 (phospholipase A2 group VII)
- PPARD (peroxisome proliferator activated receptor delta)
- PPP1CA (protein phosphatase 1 catalytic subunit alpha)
- RBBP8 (RB binding protein 8, endonuclease)
- SIX1 (SIX homeobox 1)
- SLC12A5 (solute carrier family 12 member 5)
- SMAD3 (SMAD family member 3): Potency 15.8489 uM
- TDP1 (tyrosyl-DNA phosphodiesterase 1): Potency 18.3564 uM; Potency 21.136 uM; Potency 23.1093 uM
- TNF (tumor necrosis factor)
- TP53 (tumor protein p53): Potency 7.9433 uM
- VDR (vitamin D receptor): Potency 8.6948 uM

Compound: clioquinol
